GO term: regulation of translational termination
Species: Xenopus tropicalis
Database: Gene Ontology annotations
Description: Any process that modulates the frequency, rate or extent of translational termination.
Identifier: GO:0006449
Parent terms: is a regulation of translation; is a regulation of protein-containing complex disassembly
Regulates: regulates translational termination
Child terms with annotated genes: positive regulation of translational termination (2)
Aspect: biological process
Evidence codes: IBA biological aspect of ancestor; ISS sequence or structural similarity

Genes annotated directly (3):
- etf1 (eukaryotic translation termination factor 1): acts upstream of or within, ISS
- ogfod1 (2-oxoglutarate and iron dependent oxygenase domain containing 1): involved in, IBA
- shfl (shiftless antiviral inhibitor of ribosomal frameshifting): acts upstream of or within, ISS

Further genes annotated to more specific terms (2):
- eif5a2 (eukaryotic translation initiation factor 5A)
- jmjd4 (jumonji domain containing 4)
